Organism: Homo sapiens
Source: Enrichr library DepMap CRISPR GeneDependency CellLines 2023
Set type: genes whose CRISPR knockout reduces the fitness of a cancer cell line
Resource: https://depmap.org/

Genes (285):
AAAS, AASDHPPT, ABHD11, ABHD17A, ACOXL, ACSL3, ADAMTSL5, ADAT3, AKR7A3, ALX3, ANAPC13, ANKRD11, ANXA8L1, APC, AQP7, ARHGEF7, ARID2, ARMC5, ATP13A1, ATP23, ATP5MC1, B3GAT3, BAP1, BCDIN3D, BLTP3A,
BRAT1, BRD2, BTAF1, C17orf58, C19orf25, C1D, C22orf39, C3orf38, CACYBP, CASTOR1, CBX1, CCDC144A, CDK5RAP3, CDK6, CDS2, CENPX, CHCHD10, CHCHD5, CITED4, CLK2, CLPS, CNN2, CNPY2, CNTNAP3, COG7,
COIL, CSH2, CTDNEP1, CUL2, DCTN1, DDRGK1, DERL2, DGCR6, DIDO1, DNAI2, DNAJB11, DOLK, DPM3, EEFSEC, EHMT2, EPC1, EPC2, EXTL2, FAM25A, FANCM, FERMT2, FKBP1A, FOSL1, FOXO3, FZR1,
GMNN, GNB2, GOLGA6L6, GPI, GPR137, GPR142, H3-3B, H3C11, H4C1, HAP1, HAPLN2, HCN2, HDGFL2, HEXIM1, HID1, HK2, HMGN1, INHBE, INTS10, INTS14, INTS15, ITGAV, ITGB3, JMJD6, JUN,
KAT2A, KATNB1, KCNJ9, KCTD10, KIF18B, KIFBP, KLF16, KRAS, LCE3A, LGALS9B, LIMD2, LLPH, LRRC37A2, LRRC37A3, LSM12, LTB4R, LTB4R2, LUC7L2, MADCAM1, MANF, MAPK1, MARCHF5, MBTD1, MBTPS2, MCTP1,
MEAF6, MED24, MED7, METTL1, MIDN, MKRN1, MLX, MPHOSPH8, MRPL24, MTF1, MXRA7, MYCBPAP, MYG1, MYH7, MYO1H, MZT2A, NAA35, NAA38, NACA2, NAF1, NCKAP1, NCOA4, NFE2L3, NME2, NR2C2AP,
NSMCE2, NT5C, NUP58, NUTM2A, ODR4, OLFML3, PDGFRB, PEF1, PHC1, PI4KB, POLE3, POLH, POM121, POTEH, POTEM, PPIH, PRAMEF18, PRKACG, PRKAR2A, PRODH, PRRC2A, PRUNE1, PSMG1, PSTK, PTBP1,
PTK2, PXN, PYM1, RAB1A, RANBP1, RASSF4, RCOR2, REXO1, RFWD3, RGP1, RICTOR, RIMBP3, RMND5A, RPP25L, RRP36, RSAD1, RSPH9, RWDD3, SAP130, SCAF1, SCNM1, SDF2L1, SDHAF2, SEC23A, SEC62,
SEPHS2, SEPSECS, SEPTIN5, SETD5, SETDB1, SGCA, SGPP1, SHC1, SLC25A28, SLC25A38, SLC25A5, SLC35B2, SLC38A12, SLC39A9, SMARCAL1, SMG8, SNAI2, SOCS3, SOX9, SPATA31A7, SPCS1, SPPL2A, SRRM2, STAMBP, STARD7,
STT3A, SUOX, SURF4, SYNCRIP, TACC3, TAF13, TAF1D, TAF3, TAF4, TAFAZZIN, TEAD3, TIMM8A, TLN1, TMCO6, TMEM88, TMSB10, TNPO1, TOP3B, TPGS1, TRAPPC13, TRIM33, TRMT2A, TROAP, TSPYL5, TXNRD1,
UBA5, UBE2G2, UBE2H, UBE2S, UBE2Z, UBFD1, UBR5, UCHL5, UFL1, UFM1, UNC50, UQCR11, USE1, USP17L10, USP18, VCL, VKORC1L1, VPS16, VPS4A, VPS52, VPS54, WAC, WDR26, WDR48, WWTR1,
XYLT2, YEATS2, YPEL1, ZBTB7A, ZFP36L1, ZMYND8, ZNF479, ZNF511, ZNF593, ZZZ3

Set: PSS131R
